# warfarin resistance

Organism: Rattus norvegicus
Source: Rat Genome Database disease ontology annotations
Evidence codes: ISO sequence orthology

An inherited metabolic disorder that is characterized by a high tolerance for the drug warfarin.

Genes annotated directly (3):
- Apob (apolipoprotein B): ISO from ClinVar PMID:23593297
- Apoe (apolipoprotein E): ISO from ClinVar PMID:10213549
- Vkorc1 (vitamin K epoxide reductase complex, subunit 1): ISO from ClinVar; ISO from OMIM; ISO from CTD PMID:14765194

Identifier: DOID:0080665
Synonyms: Coumarin Resistance; poor metabolism of coumarin
Parent terms: is a inherited metabolic disorder
